Organism: Danio rerio
Source: FishEnrichr library Phenotype GeneRIF Predicted zscore
Set type: genes predicted for the term from their co-expression with genes already linked to it

Genes (102):
grhl1, itgav, enpp2, tp63, cers2b, sfrp5, tfap2c, foxc1b, frem1b, fzd7a, znf703, hmcn2, kremen1, frem3, ybx1, fras1, creb3l2, cxcl12b, adgra2, fgfr1a, cemip2, fzd2, cnn2, itga8, wwtr1,
col1a1b, alcamb, sox9a, jag1b, hapln1a, vclb, hes1, klf6a, col18a1a, mmp11a, lum, dlx3b, gfpt1, mmp14a, col12a1b, wnt2, col1a1a, lama1, amotl2a, ephb4a, fbn3, nog1, bmp2a, znf503, crabp2b,
erbb2, igf2bp1, ackr3b, ephb4b, mmp2, foxc1a, col4a6, cdh2, greb1, pes1, net1, hoxc9a, ptch2, meis3, gli1, ajuba, lamb1a, jupa, wnt3a, yap1, boc, smo, gpc4, cdon, sparc,
myf5, fgfr2, efnb2b, flncb, serpinh1b, pdgfra, notch2, nkx2.7, cdx4, nrarpa, plod1a, meox1, ntn2, lama5, mmp15b, gli2a, ism1, col4a5, dld, gli2b, krt8, notch3, fgf3, hoxb1a, cyp26b1,
angptl2b, sulf1

Gene list: cartilage development involved in endochondral bone morphogenesis
